# positive regulation of cell adhesion molecule production

Organism: Homo sapiens
Source: Gene Ontology annotations
Aspect: biological process
Evidence codes: IDA direct assay; NAS non-traceable author statement

Any process that increases the rate, frequency or extent of cell adhesion molecule production. Cell adhesion molecule production is the appearance of a cell adhesion molecule as a result of its biosynthesis or a decrease in its catabolism.

Genes annotated directly (4):
- IL1B (interleukin 1 beta): involved in, NAS PMID:19281832
- MIR144 (microRNA 144): acts upstream of or within, IDA (has input CDH1; part of negative regulation of epithelial to mesenchymal transition) PMID:27785072
- MIR506 (microRNA 506): acts upstream of, IDA (has input CDH1) PMID:30210926
- MIR520C (microRNA 520c): acts upstream of, IDA (has input CDH1) PMID:29048659

Identifier: GO:0060355
Parent terms: is a positive regulation of cellular process; is a regulation of cell adhesion molecule production
Regulates: positively regulates cell adhesion molecule production
